GO term: triglyceride storage
Species: Rattus norvegicus
Database: Gene Ontology annotations
Description: The process of binding or confining any triester of glycerol such that it is separated from other components of a biological system.
Identifier: GO:0030730
Synonyms: retention of triacylglycerol; retention of triglyceride; sequestering of triacylglycerol; sequestering of triglyceride; sequestration of triacylglycerol; sequestration of triglyceride
Parent terms: is a lipid storage
Aspect: biological process
Evidence codes: ISO sequence orthology

Genes annotated directly (1):
- Fitm2 (fat storage-inducing transmembrane protein 2): acts upstream of or within, ISO
